Organism: Homo sapiens
Source: miEAA, GO Annotations indirect mature

microRNAs (222):
hsa-miR-548ay-5p, hsa-miR-548az-5p, hsa-miR-548k, hsa-miR-3934-3p, hsa-miR-106b-5p, hsa-miR-148b-3p, hsa-miR-6747-3p, hsa-miR-6844, hsa-miR-6796-5p, hsa-miR-30c-2-3p, hsa-miR-6502-3p, hsa-miR-4423-5p, hsa-miR-484, hsa-miR-15b-5p, hsa-miR-559, hsa-miR-4261, hsa-miR-4769-5p, hsa-miR-3196, hsa-miR-548au-5p, hsa-miR-6756-5p, hsa-miR-4284, hsa-miR-3129-5p, hsa-miR-4447, hsa-miR-6759-5p, hsa-miR-6833-5p,
hsa-miR-31-3p, hsa-miR-1976, hsa-miR-548ap-5p, hsa-miR-5010-5p, hsa-miR-4654, hsa-miR-548z, hsa-miR-6829-3p, hsa-miR-6830-3p, hsa-miR-4693-3p, hsa-miR-548am-5p, hsa-miR-548o-5p, hsa-miR-6727-3p, hsa-miR-1233-5p, hsa-miR-6807-5p, hsa-miR-5586-3p, hsa-miR-548ad-5p, hsa-miR-6858-5p, hsa-miR-93-5p, hsa-miR-2682-3p, hsa-miR-6716-5p, hsa-miR-3150b-3p, hsa-miR-4525, hsa-miR-4538, hsa-miR-6816-5p, hsa-miR-3943,
hsa-miR-328-5p, hsa-miR-92a-2-5p, hsa-miR-383-3p, hsa-miR-4678, hsa-miR-374c-3p, hsa-miR-6775-5p, hsa-miR-4282, hsa-miR-6838-5p, hsa-miR-6877-3p, hsa-miR-520h, hsa-miR-195-5p, hsa-miR-1304-5p, hsa-miR-4327, hsa-miR-4652-3p, hsa-miR-3678-3p, hsa-miR-4743-3p, hsa-miR-135b-3p, hsa-miR-6778-5p, hsa-miR-526b-3p, hsa-miR-3140-3p, hsa-miR-6885-5p, hsa-miR-548c-3p, hsa-miR-150-5p, hsa-miR-6852-5p, hsa-miR-6134,
hsa-miR-20a-5p, hsa-miR-4279, hsa-miR-154-5p, hsa-miR-591, hsa-miR-548as-3p, hsa-miR-5186, hsa-miR-369-3p, hsa-miR-548d-5p, hsa-miR-6890-3p, hsa-miR-23a-5p, hsa-miR-600, hsa-miR-142-5p, hsa-miR-222-5p, hsa-miR-199a-3p, hsa-miR-2467-3p, hsa-miR-548as-5p, hsa-miR-15b-3p, hsa-miR-4528, hsa-miR-4713-5p, hsa-miR-548ar-5p, hsa-miR-4265, hsa-miR-6515-3p, hsa-miR-6791-3p, hsa-miR-24-3p, hsa-miR-1281,
hsa-miR-498-5p, hsa-miR-3670, hsa-miR-532-3p, hsa-miR-4485-5p, hsa-miR-548h-5p, hsa-miR-6499-3p, hsa-miR-548aq-5p, hsa-miR-302a-5p, hsa-miR-16-5p, hsa-miR-5692a, hsa-miR-4796-3p, hsa-miR-3915, hsa-miR-15a-5p, hsa-miR-126-5p, hsa-miR-2116-3p, hsa-miR-578, hsa-miR-520g-3p, hsa-miR-550a-3p, hsa-miR-548b-5p, hsa-miR-7854-3p, hsa-miR-4472, hsa-miR-376b-3p, hsa-miR-4322, hsa-miR-497-5p, hsa-miR-410-3p,
hsa-miR-3190-3p, hsa-miR-4707-3p, hsa-miR-6516-5p, hsa-miR-6887-5p, hsa-miR-548bb-5p, hsa-miR-7-1-3p, hsa-miR-6783-3p, hsa-miR-17-5p, hsa-miR-548d-3p, hsa-miR-374c-5p, hsa-miR-548ac, hsa-miR-4760-3p, hsa-miR-7-2-3p, hsa-miR-655-3p, hsa-miR-548c-5p, hsa-miR-98-5p, hsa-miR-15a-3p, hsa-miR-424-5p, hsa-miR-519d-3p, hsa-miR-4508, hsa-miR-455-3p, hsa-miR-4468, hsa-miR-149-5p, hsa-miR-23b-5p, hsa-miR-4323,
hsa-miR-924, hsa-miR-548j-5p, hsa-miR-936, hsa-miR-192-5p, hsa-miR-6766-5p, hsa-miR-7977, hsa-miR-20b-5p, hsa-miR-4689, hsa-miR-877-3p, hsa-miR-548ae-5p, hsa-miR-4477a, hsa-miR-3180, hsa-miR-548w, hsa-miR-1224-5p, hsa-miR-627-3p, hsa-miR-526b-5p, hsa-miR-548av-5p, hsa-miR-548y, hsa-miR-340-5p, hsa-miR-6781-3p, hsa-miR-7109-5p, hsa-miR-4799-5p, hsa-miR-215-3p, hsa-miR-5007-5p, hsa-miR-4705,
hsa-miR-6838-3p, hsa-miR-7108-3p, hsa-miR-3180-3p, hsa-miR-656-5p, hsa-miR-26b-5p, hsa-miR-548t-5p, hsa-miR-5192, hsa-miR-1255b-2-3p, hsa-miR-548a-5p, hsa-miR-548ab, hsa-miR-199b-3p, hsa-miR-4540, hsa-miR-4474-5p, hsa-miR-100-3p, hsa-miR-6867-3p, hsa-miR-6727-5p, hsa-miR-5590-3p, hsa-miR-375-3p, hsa-miR-548ak, hsa-miR-939-3p, hsa-miR-6854-5p, hsa-miR-548h-3p, hsa-miR-629-3p, hsa-miR-1343-3p, hsa-miR-6742-3p,
hsa-miR-4648, hsa-miR-6819-3p, hsa-miR-548l, hsa-miR-595, hsa-miR-4722-3p, hsa-miR-200c-5p, hsa-miR-6769a-3p, hsa-miR-4784, hsa-miR-4296, hsa-miR-6795-5p, hsa-miR-4453, hsa-miR-106a-5p, hsa-miR-5090, hsa-miR-505-5p, hsa-miR-496, hsa-miR-548m, hsa-miR-548bb-3p, hsa-miR-5011-5p, hsa-miR-660-3p, hsa-miR-376a-3p, hsa-miR-548i, hsa-miR-8054

microRNA set: late endosome to vacuole transport via multivesicular body sorting pathway (GO:0032511)
